Organism: Mus musculus
Source: DoRothEA, low-confidence levels D and E
Confidence scale: A (highest, curated) to E (lowest, predicted from motifs or co-expression)

Confidence D, positive mode of regulation (12):
Bax, Bub1, Ccne2, Cdkn1a, Cenpa, Cpsf6, Depdc1a, Epb41l4b, Mis18a, Ncaph, Pimreg, Tbc1d31

Transcription factor: Pin1rt1 (peptidyl-prolyl cis/trans isomerase, NIMA-interacting 1, retrogene 1)
